Set: dyskinesia
Species: Homo sapiens
Database: Harmonizome dataset HPO Gene-Disease Associations
Description: A movement disorder which consists of effects including diminished voluntary movements and the presence of involuntary movements. (Human Phenotype Ontology, HP_0100660)
Link: http://compbio.charite.de/hpoweb/showterm?id=HP:0100660
Set type: phenotype
Association: gene-phenotype associations by mapping disease genes to disease phenotypes
Measurement: association by data aggregation

Genes (18):
ATXN7 B4GALNT1 C9orf72 CHMP2B DPYS FGF14 FOXG1 PANK2 PDGFB PNPT1 PRRT2 SLC2A1 SLC46A1 SLC6A3 TSEN2 TSEN54 VPS13A VPS35
